Organism: Saccharomyces cerevisiae S288C
Source: Gene Ontology annotations
Aspect: biological process
Evidence codes: IMP mutant phenotype

Genes annotated directly (1):
- SEI1 (seipin): acts upstream of or within, IMP PMID:39622802

Further genes annotated to more specific terms (3):
- LOA1 (lysophosphatidic acid acyltransferase LOA1)
- PHM8 (bifunctional nucleotidase/lysophosphatidic acid phosphatase)
- DGA1 (diacylglycerol O-acyltransferase)

GO term: acylglycerol homeostasis
Any process involved in the maintenance of an internal steady state of acylglycerol within an organism or cell.
Identifier: GO:0055090
Synonyms: glyceride homeostasis
Parent terms: is a lipid homeostasis
Child terms with annotated genes: triglyceride homeostasis (3)
